Organism: Mus musculus
Source: miEAA, MNDR mature

microRNAs (3):
- mmu-miR-155-5p
- mmu-miR-146a-5p
- mmu-miR-15b-5p

microRNA set: Myasthenia Gravis, Autoimmune, Experimental
